# RNA polymerase III general transcription initiation factor activity (GO:0000995)

Organism: Mus musculus
Source: miEAA, GO Annotations indirect mature

microRNAs (10):
- mmu-let-7b-5p
- mmu-miR-15a-5p
- mmu-miR-3470a
- mmu-miR-466f-3p
- mmu-miR-466q
- mmu-miR-467f
- mmu-miR-669c-3p
- mmu-miR-7013-3p
- mmu-miR-7055-3p
- mmu-miR-9-5p
